Set: Osteomalacia
Species: Homo sapiens
Database: Harmonizome dataset DisGeNET Gene-Disease Associations
Description: A bone remodeling disease that has_material_basis_in a vitamin D deficiency which results_in softening located_in bone. (Human Disease Ontology, DOID_10573)
Link: https://www.disgenet.org/browser/0/1/0/C0029442
Set type: disease
Association: gene-disease associations curated from genetic association studies
Measurement: genetic association by data aggregation from genome-wide association and other genetic association studies

Genes (30):
- AVPR2 (arginine vasopressin receptor 2)
- BGLAP (bone gamma-carboxyglutamate protein)
- CEACAM1 (CEA cell adhesion molecule 1)
- CYP24A1 (cytochrome P450 family 24 subfamily A member 1)
- DMP1 (dentin matrix acidic phosphoprotein 1)
- ENPP1 (ectonucleotide pyrophosphatase/phosphodiesterase 1)
- FAM20C (FAM20C golgi associated secretory pathway kinase)
- FGF23 (fibroblast growth factor 23)
- FGF7 (fibroblast growth factor 7)
- FGFR1 (fibroblast growth factor receptor 1)
- GNAS (GNAS complex locus)
- IGSF3 (immunoglobulin superfamily member 3)
- LRP2 (LDL receptor related protein 2)
- MCAT (malonyl-CoA-acyl carrier protein transacylase)
- MCPH1 (microcephalin 1)
- MEPE (matrix extracellular phosphoglycoprotein)
- PHEX (phosphate regulating endopeptidase X-linked)
- PHOSPHO1 (phosphoethanolamine/phosphocholine phosphatase 1)
- PTH (parathyroid hormone)
- RAPGEF5 (Rap guanine nucleotide exchange factor 5)
- RGN (regucalcin)
- RHBDF2 (rhomboid 5 homolog 2)
- SFRP4 (secreted frizzled related protein 4)
- SLC16A1 (solute carrier family 16 member 1)
- SOST (sclerostin)
- SPP1 (secreted phosphoprotein 1)
- SST (somatostatin)
- TGFB1 (transforming growth factor beta 1)
- TNFSF11 (TNF superfamily member 11)
- VDR (vitamin D receptor)
